Organism: Mus musculus
Source: Rat Genome Database disease ontology annotations
Further genes annotated only to more specific terms: 1851
Evidence codes: IGI genetic interaction; IMP mutant phenotype; ISO sequence orthology

Genes annotated directly (409):
- Abcb1a: ISO from CTD PMID:20627363 | treatment, ISO PMID:17534875
- Abcc2: treatment, ISO PMID:17534875
- Abl1: treatment, ISO PMID:26758680
- Ackr1: disease progression, ISO PMID:15214968
- Acvr1b: susceptibility, ISO PMID:22586632
- Ada: ISO PMID:31375946
- Adam28: ISO PMID:21429053 | treatment, ISO PMID:22354764
- Adamts1: ISO from CTD PMID:19027488
- Ager: ISO PMID:15539404
- Akr1c20: ISO from CTD PMID:17094902
- Akt1: ISO PMID:21277552 | ameliorates, ISO PMID:32276600 | treatment, ISO PMID:23632475
- Akt3: disease progression, ISO PMID:19846969
- Alb: disease progression, ISO PMID:23778417
- Alk: ISO from CTD PMID:17625570
- Amd1 (S-adenosylmethionine decarboxylase 1): disease progression, ISO PMID:30650190
- Apaf1: ISO PMID:28982084
- Apc: ISO from CTD PMID:18337602
- Areg: ISO from CTD PMID:15496427
- Arid1a: disease progression, ISO PMID:24566899 | treatment, ISO PMID:32791957
- Arid1b: treatment, ISO PMID:32791957
- Arpc5: ISO PMID:22089643
- Atf3: ISO from CTD PMID:17043644
- Atm (ataxia telangiectasia mutated): susceptibility, ISO PMID:17582598 | treatment, ISO PMID:23632475
- Aven: ISO from CTD PMID:15496427
- Axin1: disease progression, ISO PMID:19735876
- Axl: ISO from CTD PMID:22751098
- Bad: disease progression, ISO PMID:21918885; ISO PMID:24092988
- Bag6: susceptibility, ISO PMID:25884493
- Bambi: ISO PMID:20716422
- Bard1: disease progression, ISO PMID:21815143
- Bax: treatment, ISO PMID:23632475
- Bbc3 (BCL2 binding component 3): treatment, ISO PMID:23632475
- Bcl11a: severity, ISO PMID:23758992
- Bcorl1: severity, ISO PMID:26648304
- Bend4: ISO from CTD PMID:28722770
- Birc2: exacerbates, ISO PMID:27737687
- Birc3: ameliorates, ISO PMID:32905523 | exacerbates, ISO PMID:20959404; ISO PMID:27737687
- Birc5 (baculoviral IAP repeat-containing 5): ISO from CTD PMID:16382892
- Braf: ISO from ClinVar PMID:12068308; ISO PMID:20951313; ISO PMID:21277552
- Brca1: disease progression, ISO PMID:21575522; ISO PMID:23128816; ISO PMID:23335114 | treatment, ISO PMID:24443257
- Brd7: disease progression, ISO PMID:22008115
- Bscl2: ISO PMID:31059060
- Btk: ameliorates, ISO PMID:32623229
- Ca12: disease progression, ISO PMID:23910904
- Ca9: ISO from CTD PMID:30381462 | disease progression, ISO PMID:23910904
- Calr: ameliorates, ISO PMID:26842877; ISO PMID:29228584
- Casp3: ISO PMID:16231180; ISO PMID:20661084
- Casp6: ISO PMID:16231180
- Casp7: ISO PMID:20661084
- Casp8: ISO from CTD PMID:20471133
- Casp9: ISO PMID:16231180; ISO PMID:17285546; ISO PMID:20661084; 1 more
- Cat: ISO from CTD PMID:11731445
- Cbl: ISO PMID:20126411
- Cblb: disease progression, ISO PMID:29707316 | treatment, ISO PMID:26732495
- Ccnb1: ISO from CTD PMID:34837450
- Ccnd1: disease progression, ISO PMID:18715616; ISO PMID:26055143; ISO PMID:9462706 | treatment, ISO PMID:16406195
- Ccnd2: ISO PMID:30227870; ISO PMID:31253987
- Ccne1: disease progression, ISO PMID:11212263
- Ccnh: ISO from CTD PMID:30705370
- Cd74: ISO from CTD PMID:22919003
- Cd9: ISO from CTD PMID:17043644
- Cda: ISO PMID:18347182
- Cdh13: ISO PMID:11389090; ISO from CTD PMID:18337602
- Cdk4: disease progression, ISO PMID:24959380 | treatment, ISO PMID:24496383
- Cdk6: ISO PMID:27874949 | treatment, ISO PMID:23591808
- Cdkn1a: treatment, ISO PMID:23632475
- Cdkn1b: disease progression, ISO PMID:9500468
- Cdkn2a: ISO from CTD PMID:18337602
- Cdkn2b: disease progression, ISO PMID:11445839
- Cenpa: severity, ISO PMID:30008938
- Cert1: ISO from CTD PMID:15496427
- Chek2: ISO from ClinVar
- Chfr: ISO from CTD PMID:20705357
- Chga: ISO from CTD PMID:21595568
- Chi3l1: severity, ISO PMID:20564116
- Chrna3 (cholinergic receptor, nicotinic, alpha polypeptide 3): disease progression, ISO PMID:22722785 | susceptibility, ISO PMID:21747048
- Chrna5: disease progression, ISO PMID:27050379
- Chrnb4: severity, ISO PMID:25172267
- Clptm1l: ISO from CTD PMID:22675468 | disease progression, ISO PMID:24679952
- Cmpk1: severity, ISO PMID:21642870
- Col7a1: ISO from CTD PMID:30381462
- Coro1c: ISO from CTD PMID:15496427
- Csf1r: ISO PMID:24451080; ISO PMID:33428598 | ameliorates, ISO PMID:27486763 | severity, ISO PMID:28449811
- Csf3: ISO from CTD PMID:7692001
- Cst6: ISO from CTD PMID:17043644
- Ctdspl: ISO PMID:22491060
- Cttn: disease progression, ISO PMID:29986736 | severity, ISO PMID:23702379
- Cux1: exacerbates, ISO PMID:28405678
- Cxcl15: ISO from CTD PMID:15956251
- Cxcr4: disease progression, ISO PMID:22977534
- Cycs: severity, ISO PMID:25578497 | treatment, ISO PMID:25578497
- Cyld (CYLD lysine 63 deubiquitinase): ISO from CTD PMID:17043644
- Cyp24a1: ISO PMID:17671213 | disease progression, ISO PMID:23435876 | exacerbates, ISO PMID:21169243; ISO PMID:29250167 | susceptibility, ISO PMID:25544771; ISO PMID:27669215; ISO PMID:29726119
- Cyp2e1 (cytochrome P450, family 2, subfamily e, polypeptide 1): ISO from CTD PMID:16142352
- Dab2ip: disease progression, ISO PMID:31849482
- Dapk1: ISO from CTD PMID:11313923
- Ddr1: disease progression, ISO PMID:17299390
- Ddr2: ISO PMID:17299390
- Deup1: ISO from CTD PMID:30705370
- Diablo: ISO PMID:16231180
- Dnai7: ameliorates, IMP PMID:24860162
- Dnmt1: ISO PMID:32211850 | treatment, ISO PMID:32211850
- Dusp3: ISO from CTD PMID:15496427
- E2f1: ISO from CTD PMID:29754146 | disease progression, ISO PMID:12237873 | severity, ISO PMID:23543735 | treatment, ISO PMID:12358350; ISO PMID:28498400
- E2f2 (E2F transcription factor 2): ISO from CTD PMID:29754146
- E2f3: ISO from CTD PMID:29754146 | disease progression, ISO PMID:27557513
- E2f5 (E2F transcription factor 5): ISO from CTD PMID:29754146
- E2f6 (E2F transcription factor 6): ISO from CTD PMID:29754146
- E2f7: ISO from CTD PMID:29754146
- E2f8: ISO from CTD PMID:29754146
- Eef2: disease progression, ISO PMID:24377563
- Egf: ISO PMID:25992884 | treatment, ISO PMID:26927662
- Egfr: ISO from ClinVar PMID:15118073; ISO PMID:15118073; ISO PMID:20519133; 3 more | ameliorates, ISO PMID:31205511; ISO PMID:32276600 | severity, ISO PMID:11789762 | susceptibility, ISO PMID:21124077 | treatment, ISO PMID:27040853
- Egr1: resistance, ISO PMID:15774784
- Ehf: ameliorates, ISO PMID:41320721
- Eif4ebp1: treatment, ISO PMID:23632475
- Eml4: ISO from CTD PMID:17625570
- Eno1 (enolase 1, alpha non-neuron): ISO from CTD PMID:17094902
- Eno2 (enolase 2, gamma neuronal): ISO from CTD PMID:21595568
- Epas1: treatment, ISO PMID:21812995
- Ephx1: disease progression, ISO PMID:17273734
- Erbb2: ISO from ClinVar PMID:15457249; ISO PMID:21277552
- Erbb3: disease progression, ISO PMID:11789762 | treatment, ISO PMID:20364069
- Ercc1: ISO from CTD PMID:21553054 | disease progression, ISO PMID:23549037 | severity, ISO PMID:15140544; ISO PMID:16957145 | treatment, ISO PMID:24443257; ISO PMID:28924235
- Ercc2: disease progression, ISO PMID:25596702 | treatment, ISO PMID:28924235
- Ercc3: treatment, ISO PMID:25069034
- Ercc5: treatment, ISO PMID:24782167; ISO PMID:28924235
- Ercc6: treatment, ISO PMID:28924235
- Ergic3: ISO from CTD PMID:27588471
- Esr1 (estrogen receptor 1 (alpha)): ISO PMID:19506903
- Ezh2: disease progression, ISO PMID:21539681; ISO PMID:23300840
- Fap: disease progression, ISO PMID:29415055
- Fasl: ISO from CTD PMID:21807637
- Fat1: ISO from CTD PMID:34390292 | treatment, ISO PMID:31085721
- Fbxo11: treatment, ISO PMID:31778188
- Fgf9: ISO from CTD PMID:19358281; ISO PMID:31884893 | severity, ISO PMID:24239165
- Fgfr1: ISO from CTD PMID:22286583 | disease progression, ISO PMID:23806793
- Fgfr4 (fibroblast growth factor receptor 4): disease progression, ISO PMID:26045670 | severity, ISO PMID:23524567
- Fh1: severity, ISO PMID:25576295
- Fhit (fragile histidine triad gene): ISO from CTD PMID:11788890 | disease progression, ISO PMID:9635574; ISO PMID:9850082
- Fosl2: disease progression, ISO PMID:25375657
- Foxa1: ISO PMID:26909612; ISO from CTD PMID:32717239 | disease progression, ISO PMID:26658322
- Foxa2: ISO PMID:26658322
- Foxl2: ISO PMID:23599765
- Foxm1: ISO from CTD PMID:18345025
- Foxo3: ISO from CTD PMID:19380174
- Foxp1: ISO PMID:22491060 | severity, ISO PMID:35693292
- Frzb (frizzled-related protein): ISO PMID:27623992
- Gc: susceptibility, ISO PMID:27669215
- Gclc: ISO from CTD PMID:15496427
- Gipr: ISO from CTD PMID:17094902
- Gnaq: disease progression, ISO PMID:24518087
- Gpr135 (G protein-coupled receptor 135): ISO from CTD PMID:28722770
- Gpx1: onset, ISO PMID:33474835 | treatment, ISO PMID:19347979
- Grik2: ISO from CTD PMID:30705370
- Grp: disease progression, ISO PMID:30146822
- Gstm2: ISO from CTD PMID:19900515
- Gstp1: ISO from CTD PMID:17094902; ISO PMID:18258609 | susceptibility, ISO PMID:19174490
- H19: disease progression, ISO PMID:30280776
- Hdac3: ISO PMID:24482232
- Hes1: ISO from CTD PMID:21994468
- Hif1a: ISO from CTD PMID:30381462 | treatment, ISO PMID:21812995
- Hnrnpa1: ISO PMID:20716340
- Hnrnpa2b1: susceptibility, ISO PMID:2846790
- Hs3st2: ISO PMID:27777637
- Hspa1b: disease progression, ISO PMID:22037874
- Htra1: exacerbates, ISO PMID:32878625
- Icam1: disease progression, ISO PMID:19949019
- Idh2: severity, ISO PMID:25576295
- Ikzf2: exacerbates, ISO PMID:26460798
- Ikzf3: exacerbates, ISO PMID:24823637
- Il10: ISO from CTD PMID:20471133
- Il18: ISO PMID:15955140
- Il1a: ISO PMID:19505916
- Il1b: susceptibility, ISO PMID:16126303
- Il1rn: susceptibility, ISO PMID:16126303
- Il6ra: ISO from CTD PMID:22552503
- Il7: disease progression, ISO PMID:21159243
- Il7r: disease progression, ISO PMID:21159243 | susceptibility, ISO PMID:19505916
- Iqsec1: ISO PMID:22491060
- Ireb2: disease progression, ISO PMID:28404645
- Irf1: ISO from ClinVar; ISO PMID:10395927
- Irs4: ISO PMID:33894221
- Itga9: ISO PMID:22491060
- Itgb1: ISO from CTD PMID:21478906; ISO PMID:28537888
- Itgb3: ISO PMID:19386436
- Itgb4: ISO from CTD PMID:27107458
- Jak1: disease progression, ISO PMID:28989534
- Jak2: treatment, ISO PMID:21325979; ISO PMID:25869210
- Jmjd6: ameliorates, ISO PMID:41320721
- Junb: severity, ISO PMID:29895215
- Kat2a: disease progression, ISO PMID:23543735
- Kdm1a (lysine (K)-specific demethylase 1A): ISO from CTD PMID:22493729
- Kdm2a (lysine (K)-specific demethylase 2A): ISO PMID:24482232 | severity, ISO PMID:24200691
- Kdm3b: ISO PMID:18975135
- Kdm5a: severity, ISO PMID:25162518
- Kdm6a: exacerbates, ISO PMID:32879445
- Kdr: ISO PMID:21481963 | disease progression, ISO PMID:16697074; ISO PMID:21724587; ISO PMID:25561764; 1 more | treatment, IMP PMID:12415261
- Keap1 (kelch-like ECH-associated protein 1): ISO from CTD PMID:22684020
- Kif5b: ISO from CTD PMID:21757253
- Kit: ISO from CTD PMID:24688052
- Kmt2c: disease progression, ISO PMID:33665490
- Kmt2d: ISO PMID:25112956 | disease progression, ISO PMID:29627316; ISO PMID:33665490
- Kras: ISO from ClinVar PMID:11668624; ISO PMID:20951313; ISO from CTD PMID:21336183
- L1cam: disease progression, ISO PMID:22307136
- Lamb3: ISO PMID:10964684
- Lamc2: ISO PMID:10964684; ISO from CTD PMID:30381462 | disease progression, ISO PMID:26180921
- Lep: ISO PMID:19033693
- Lgals1: ISO from CTD PMID:17094902
- Lrp1b: ameliorates, ISO PMID:31164891
- Lrrc59: ISO from CTD PMID:30705370
- Lta: ISO PMID:9669810
- Ltf: ISO PMID:21532506
- Macir: ISO from CTD PMID:30705370
- Magea6: ISO from CTD PMID:35285568
- Manf: susceptibility, ISO PMID:8971156
- Map2k1: ISO from ClinVar PMID:17704260; ISO from ClinVar PMID:18632602; ISO PMID:20951313; 1 more | ameliorates, IGI PMID:21514245
- Map2k2: ameliorates, IGI PMID:21514245
- Map2k4: ameliorates, ISO PMID:26165383
- Map2k7: exacerbates, IMP PMID:21317887 | susceptibility, ISO PMID:27861856
- Map3k1 (mitogen-activated protein kinase kinase kinase 1): severity, ISO PMID:21636554
- Map3k8: disease progression, ISO PMID:23533274; ISO PMID:28393206
- Mcl1: ISO PMID:24469836 | ameliorates, ISO PMID:32276600 | disease progression, ISO PMID:27264345; ISO PMID:29567880 | severity, ISO PMID:31662324
- Mdm2: ISO from CTD PMID:19941079
- Meox1 (mesenchyme homeobox 1): ISO from CTD PMID:34837450
- Met: ISO PMID:20519133; ISO PMID:20951313; ISO PMID:21277552; 1 more | disease progression, ISO PMID:24092988
- Mier3: ISO PMID:35117188
- Mif: ISO PMID:12576459
- Mir107: ISO PMID:30280776
- Mir126a: ISO from CTD PMID:20097187
- Mir136: ISO PMID:31059060 | ameliorates, ISO PMID:34556984
- Mir145a: ISO from CTD PMID:20097187
- Mir146: ameliorates, ISO PMID:27494902 | severity, ISO PMID:27494902
- Mir154: treatment, ISO PMID:30780105
- Mir193a: ISO PMID:26655272 | ameliorates, ISO PMID:31205511
- Mir196a-2: ISO PMID:21617338
- Mir205: ISO from CTD PMID:21563230
- Mir21a: ISO PMID:22956424; ISO PMID:25477028; ISO PMID:33467964 | disease progression, ISO PMID:20223231; ISO PMID:20956945; ISO PMID:26880855
- Mir222: disease progression, ISO PMID:24955421; ISO PMID:30233216
- Mir223 (microRNA 223): severity, ISO PMID:29615147 | treatment, ISO PMID:29615147
- Mir29a (microRNA 29a): ISO from CTD PMID:22048643
- Mir29b-1: treatment, ISO PMID:23591808
- Mir301: ISO from CTD PMID:35305058
- Mir30c-1: ISO from CTD PMID:20889907
- Mir31: ISO PMID:27777637
- Mir346: ISO from CTD PMID:27777383
- Mir377: ISO PMID:27874949
- Mir381: treatment, ISO PMID:29287202
- Mir484: ISO PMID:28982084 | disease progression, ISO PMID:28982084
- Mir493: disease progression, ISO PMID:28537888
- Mir497: ISO PMID:31115562
- Mir665: ISO PMID:32269632 | disease progression, ISO PMID:32269632
- Mir671: severity, ISO PMID:30664171
- Mki67: ameliorates, ISO PMID:31205511; ISO PMID:32276600
- Mlh1: ISO PMID:32211850 | severity, ISO PMID:18370958
- Mmp11: ISO from CTD PMID:10741738
- Mmp1b: ISO from CTD PMID:20471133
- Mmp2: severity, ISO PMID:17143501
- Mmp7: ISO PMID:19596921
- Mmp9: ISO from CTD PMID:21789004 | disease progression, ISO PMID:20704821
- Ms4a1: ISO from CTD PMID:22514692
- Msh2: ISO PMID:16783774; ISO PMID:32211850 | treatment, ISO PMID:20145178; ISO PMID:20458443; ISO PMID:28093084
- Msh3: treatment, ISO PMID:28093084
- Msh5: treatment, ISO PMID:28093084
- Mt3: ISO from CTD PMID:17043644
- Mtor: ISO from CTD PMID:30705370
- Myc: ISO from CTD PMID:24688052
- Myd88: ISO PMID:31432177 | disease progression, ISO PMID:32010578
- Nat1: susceptibility, ISO PMID:18258609
- Ncaph: ISO PMID:32945371
- Ncoa2: ISO PMID:23144319
- Ncoa3: ISO from CTD PMID:20852035
- Ndc80: disease progression, ISO PMID:17079454
- Ndrg1: ISO from CTD PMID:15341671
- Nek2 (NIMA (never in mitosis gene a)-related expressed kinase 2): ISO from CTD PMID:28509438
- Nf1: ISO PMID:30280776
- Nf2: ISO PMID:21743150
- Nfe2l2: ISO from CTD PMID:22684020
- Nfkb1 (nuclear factor of kappa light polypeptide gene enhancer in B cells 1, p105): ISO PMID:17899287 | susceptibility, ISO PMID:26221384
- Nnat: ISO from CTD PMID:17043644
- Norad: ISO PMID:31059060
- Notch3: ISO from CTD PMID:21994468
- Nqo1: ISO PMID:19596483; ISO from CTD PMID:21479364 | disease progression, ISO PMID:21479364
- Nr3c1: disease progression, ISO PMID:16806572
- Nras: ISO from ClinVar PMID:12727991
- Nrp1: disease progression, ISO PMID:25561764
- Nsd2: ISO PMID:34551195
- Nuf2 (NUF2, NDC80 kinetochore complex component): disease progression, ISO PMID:17079454
- Oip5os1: ISO from CTD PMID:35044041
- Osmr: ISO from CTD PMID:15496427
- Oxtr: ISO from CTD PMID:17043644
- Paox: susceptibility, ISO PMID:31016788
- Pbrm1: disease progression, ISO PMID:32195359
- Pdpk1: disease progression, ISO PMID:25064732
- Pecam1: treatment, ISO PMID:23632475
- Pgam1: ISO from CTD PMID:17094902
- Phf11d: ISO PMID:29796116
- Phgdh: ISO from CTD PMID:26482881
- Phlda2: ISO from CTD PMID:15496427
- Pik3ca: ISO from ClinVar PMID:15016963; ISO PMID:20951313; ISO PMID:21277552
- Plau (plasminogen activator, urokinase): ISO PMID:20937265
- Plbd1: ISO from CTD PMID:15496427
- Plcg1: treatment, ISO PMID:33928024
- Pole: ameliorates, ISO PMID:32433714
- Ppia: ISO from CTD PMID:17094902
- Pramex1: ISO from CTD PMID:16179254
- Prdm14: ISO PMID:27777637 | disease progression, ISO PMID:23690269
- Prdx1: ISO from CTD PMID:17094902
- Prex2: ISO PMID:31711559
- Prkaa1: treatment, ISO PMID:23632475
- Prkcb: ISO PMID:28422739
- Prnp: disease progression, ISO PMID:39147880
- Prr13: ISO from CTD PMID:21157449
- Psat1: ISO from CTD PMID:26482881
- Pten: ISO PMID:20223231; ISO PMID:20951313; ISO PMID:22956424; 1 more
- Ptges: severity, ISO PMID:20592629
- Ptgis (prostaglandin I2 (prostacyclin) synthase): severity, ISO PMID:16314486
- Ptgs2 (prostaglandin-endoperoxide synthase 2): severity, ISO PMID:20016751; ISO PMID:20592629 | treatment, ISO PMID:20145019
- Pthlh: ISO from CTD PMID:17676588
- Ptprb: ISO PMID:27314562 | disease progression, ISO PMID:27314562
- Pxn: ISO from CTD PMID:21159652
- Pycard (PYD and CARD domain containing): ISO from CTD PMID:16778195
- Rad21: exacerbates, ISO PMID:32178590 | susceptibility, ISO PMID:28977903
- Rad52: susceptibility, ISO PMID:32401173
- Raf1: ISO from CTD PMID:16862215
- Rarb (retinoic acid receptor, beta): ISO PMID:18349282; ISO PMID:23599765
- Rassf1: ISO from CTD PMID:18337602; ISO PMID:27777637
- Rassf5: ISO PMID:20434789
- Rb1: ISO from CTD PMID:16862215
- Rbm7: ISO from CTD PMID:15496427
- Reck: ISO from CTD PMID:17233834
- Rela: ISO PMID:16287968
- Rheb: ISO from CTD PMID:20554106
- Rnf168: ISO from CTD PMID:34873829
- Robo1: ISO PMID:15264215
- Rora: severity, ISO PMID:35693292
- Ros1: ISO from CTD PMID:22215748
- Rrad (Ras-related associated with diabetes): ISO from CTD PMID:17195088
- Rrm1: ISO from CTD PMID:21496433 | treatment, ISO PMID:19002265
- Rrm2: treatment, ISO PMID:19002265
- Runx1 (runt related transcription factor 1): disease progression, ISO PMID:26685324
- Runx2: ISO PMID:30780105
- Runx3 (runt related transcription factor 3): ISO PMID:18349282
- Rxrg: ISO PMID:20113835
- Scgb3a2: ISO PMID:20466451
- Sdc4: ISO from CTD PMID:22919003
- Sdha: susceptibility, ISO PMID:25576295
- Sdhc: exacerbates, ISO PMID:25576295
- Selenos: ISO from CTD PMID:20471133
- Serpinf1 (serine (or cysteine) peptidase inhibitor, clade F, member 1): ISO PMID:20230924
- Sftpb: susceptibility, ISO PMID:31016788
- Sftpd: disease progression, ISO PMID:20401612
- Shmt2 (serine hydroxymethyltransferase 2 (mitochondrial)): ISO from CTD PMID:26482881
- Sirt1: disease progression, ISO PMID:23702379
- Slc34a2: ISO from CTD PMID:22617245
- Slc3a2: disease progression, ISO PMID:22110199 | severity, ISO PMID:24782339 | sexual dimorphism, ISO PMID:25084765
- Slc67a1: ISO PMID:25498886 | disease progression, ISO PMID:22237119
- Slc7a5: disease progression, ISO PMID:21187458 | treatment, ISO PMID:22110199
- Smad3: ISO PMID:25375657
- Smarca4: ISO PMID:15287030
- Snap47: ISO from CTD PMID:34664776
- Snhg20: treatment, ISO PMID:30780105
- Socs1: disease progression, ISO PMID:31910343
- Socs2: ISO from CTD PMID:35305058
- Sod2: ISO from CTD PMID:11731445
- Sox30: disease progression, ISO PMID:32443323
- Sox4: severity, ISO PMID:16052521
- Spink1: ISO PMID:36194314
- Spop: ameliorates, ISO PMID:28927035
- Spp1: ISO PMID:16533775
- Srsf1: ISO PMID:20682707 | severity, ISO PMID:23071587
- Srsf2: ISO PMID:23071587
- Stat3: ISO from CTD PMID:21549414 | severity, ISO PMID:22977534
- Stat5b (signal transducer and activator of transcription 5B): disease progression, ISO PMID:25137041
- Stim1: ISO PMID:32184656
- Syp: ISO from CTD PMID:21595568
- Tab2: ISO PMID:34551195
- Tent5a: susceptibility, ISO PMID:25884493
- Tert: ISO from CTD PMID:21252717 | disease progression, ISO PMID:24679952; ISO PMID:27982019
- Tes: ameliorates, ISO PMID:28000866
- Tet2: ISO PMID:32554069
- Tgfa: ISO from CTD PMID:16230376
- Thbd: disease progression, ISO PMID:20607726
- Timp3: disease progression, ISO PMID:30233216
- Tk1: ISO PMID:15583816
- Tlr9 (toll-like receptor 9): ISO PMID:15631627
- Tmem135: ISO from CTD PMID:30705370
- Tnf: ISO PMID:19505916; ISO PMID:9669810
- Tnfrsf1a: disease progression, ISO PMID:20824709 | severity, ISO PMID:20422457
- Top2a: disease progression, ISO PMID:26617887 | severity, ISO PMID:38806610 | treatment, ISO PMID:31797573
- Trmt11: ISO from CTD PMID:30705370
- Trp53: ISO from CTD PMID:17290066; ISO PMID:20951313 | treatment, ISO PMID:23632475
- Trp53bp1: ISO from CTD PMID:30705370
- Trp73: treatment, ISO PMID:21965272
- Ttr: disease progression, ISO PMID:31031974
- Tymp: ISO PMID:19671868
- Ubr5: exacerbates, ISO PMID:29944885
- Uchl1: ISO from CTD PMID:17094902
- Ugt1a1 (UDP glucuronosyltransferase 1 family, polypeptide A1): treatment, ISO PMID:16636344
- Vdr: susceptibility, ISO PMID:27669215
- Vegfa: ISO from CTD PMID:15956251; ISO PMID:21481963 | disease progression, ISO PMID:22977534
- Wee1: ISO from CTD PMID:34664776
- Wrap53: disease progression, ISO PMID:30344734; ISO PMID:31281482
- Xpc: ISO from CTD PMID:27777383
- Xpo1 (exportin 1): ameliorates, ISO PMID:31113936 | treatment, ISO PMID:24946002
- Xpo5: severity, ISO PMID:21799879
- Xrcc1: severity, ISO PMID:26345972 | susceptibility, ISO PMID:25308691; ISO PMID:26097609 | treatment, ISO PMID:15301704; ISO PMID:19157633; ISO PMID:19958624; 4 more
- Zfhx3: ameliorates, ISO PMID:32653938 | exacerbates, ISO PMID:23144151
- Zfp462: ISO from CTD PMID:29059373

Shown not to apply (4):
- Casp9 : no association, ISO PMID:17285546
- Cblb : no association, ISO PMID:29707316
- Clptm1l : no association, ISO PMID:24175795; ISO PMID:27982019
- Gc : no association, ISO PMID:27669215

Disease: lung non-small cell carcinoma
A lung carcinoma that is characterized as any type of epithelial lung cancer other than small cell lung carcinoma.
Identifier: DOID:3908
Synonyms: non-small cell lung cancer; nonsmall cell lung cancer; non-small-cell lung carcinomas; NSCLC
Parent terms: is a bronchus carcinoma; is a lung carcinoma
Child terms with annotated genes: lung non-squamous non-small cell carcinoma (2); lung squamous cell carcinoma (1754); lung adenocarcinoma (347); lung large cell carcinoma (5)
